# Osteogenic Neoplasm

Organism: Homo sapiens
Source: DisGeNET, all sources
Class: Neoplastic Process

Score below 0.1, mostly text-mined (7):
AKT1, CTSK, ERBB2, PCNA, STK11, VIP, MARCHF1

UMLS: C1335146
